autosomal recessive pyridoxine-refractory sideroblastic anemia 2
Mus musculus, Alliance of Genome Resources disease annotations

A sideroblastic anemia that is characterized by microcytic hypochromic anemia and iron overload, and has material basis in autosomal recessive inheritance of mutation in the SLC25A38 gene.

Identifier: DOID:0060065
Synonyms: autosomal recessive pyridoxine-refractory sideroblastic anaemia 2; pyridoxine-refractory autosomal recessive sideroblastic anaemia; pyridoxine-refractory autosomal recessive sideroblastic anemia; pyridoxine-refractory sideroblastic anemia 2; SIDBA2; SIDEROBLASTIC ANEMIA 2
Parent terms: is a autosomal recessive disease; is a sideroblastic anemia
Evidence codes: IEA electronic annotation

Associated genes (1):
- Slc25a38 (solute carrier family 25, member 38): implicated via orthology, IEA based on SLC25A38 (Hsa)
